Organism: Mus musculus
Source: Gene Ontology annotations
Aspect: biological process
Evidence codes: IDA direct assay; IEA electronic annotation; IMP mutant phenotype; ISO sequence orthology; ISS sequence or structural similarity; NAS non-traceable author statement

Genes annotated directly (11):
- Acd (adrenocortical dysplasia): involved in, NAS PMID:15383534
- Atrx (ATRX, chromatin remodeler): involved in, IMP PMID:20110566
- Dhx36 (DEAH-box helicase 36): involved in, ISS; IEA; ISO
- Myc (Myc proto-oncogene, bHLH transcription factor): involved in, IMP PMID:9637678
- Pot1a (protection of telomeres 1A): involved in, NAS PMID:15383534
- Rad50 (RAD50 double strand break repair protein): involved in, ISO
- Rtel1 (regulator of telomere elongation helicase 1): involved in, IMP PMID:22579284; IEA
- Terf1 (telomeric repeat binding factor 1): involved in, NAS PMID:15383534
- Terf2 (telomeric repeat binding factor 2): acts upstream of or within, IDA (positively regulates telomere maintenance) PMID:15968270; IMP (positively regulates telomere maintenance) PMID:15968270 | involved in, NAS PMID:15383534; IEA; ISO
- Terf2ip (telomeric repeat binding factor 2, interacting protein): involved in, NAS PMID:15383534
- Tinf2 (Terf1 (TRF1)-interacting nuclear factor 2): involved in, NAS PMID:15383534

Genes annotated directly: acts upstream of, ISO (5):
- Pkib (protein kinase inhibitor beta, cAMP dependent, testis specific)
- Mapkapk5 (MAP kinase-activated protein kinase 5)
- Klf4 (Kruppel-like transcription factor 4 (gut))
- Nvl (nuclear VCP-like)
- Mapk15 (mitogen-activated protein kinase 15)

Genes annotated directly: involved in, IEA; ISO (7):
Nbn, Mre11a, Slx4, Pml, Gnl3, Sirt6, Ppp1r10

Genes annotated directly: acts upstream of or within, ISO (9):
Aurkb, Map2k7, Map3k4, Mapk1, Mapk3, Nek2, Nek7, Pnkp, Prkcq

Complexes and other annotated entities (1):
- Shelterin complex: involved in, NAS PMID:15383534

Further genes annotated to more specific terms (45):
- Actl6a (actin-like 6A)
- Actr5 (ARP5 actin-related protein 5)
- Actr8 (ARP8 actin-related protein 8)
- Ankrd66 (ankyrin repeat domain 66)
- Atm (ataxia telangiectasia mutated)
- Atr (ataxia telangiectasia and Rad3 related)
- Cct2 (chaperonin containing TCP1 subunit 2)
- Cct3 (chaperonin containing TCP1 subunit 3)
- Cct4 (chaperonin containing TCP1 subunit 4)
- Cct5 (chaperonin containing TCP1 subunit 5)
- Cct6a (chaperonin containing TCP1 subunit 6A)
- Cct7 (chaperonin containing TCP1 subunit 7)
- Cct8 (chaperonin containing TCP1 subunit 8)
- Ctnnb1 (catenin beta 1)
- Dkc1 (dyskeratosis congenita 1, dyskerin)
- Ercc1 (excision repair cross-complementing rodent repair deficiency, complementation group 1)
- Fbxo4 (F-box protein 4)
- Gch1 (GTP cyclohydrolase 1)
- Hnrnpa1 (heterogeneous nuclear ribonucleoprotein A1)
- Hnrnpa2b1 (heterogeneous nuclear ribonucleoprotein A2/B1)
- Hnrnpd (heterogeneous nuclear ribonucleoprotein D)
- Ino80 (INO80 complex subunit)
- Ino80b (INO80 complex subunit B)
- Ino80c (INO80 complex subunit C)
- Ino80d (INO80 complex subunit D)
- Mcrs1 (microspherule protein 1)
- Nabp2 (nucleic acid binding protein 2)
- Naf1 (nuclear assembly factor 1 ribonucleoprotein)
- Nfrkb (nuclear factor related to kappa B binding protein)
- Parn (poly(A)-specific ribonuclease (deadenylation nuclease))
- Pot1b (protection of telomeres 1B)
- Potefam3a (POTE ankyrin domain family member 3A)
- Ptges3 (prostaglandin E synthase 3)
- Ruvbl1 (RuvB-like AAA ATPase 1)
- Ruvbl2 (RuvB-like AAA ATPase 2)
- Slx1b (structure-specific endonuclease subunit SLX1B)
- Tcp1 (t-complex protein 1)
- Terc (telomerase RNA component)
- Tfpt (TCF3 (E2A) fusion partner)
- Tnks (tankyrase, TRF1-interacting ankyrin-related ADP-ribose polymerase)
- Tnks2 (tankyrase, TRF1-interacting ankyrin-related ADP-ribose polymerase 2)
- Uchl5 (ubiquitin carboxyl-terminal esterase L5)
- Wnt3a (WNT family member 3A)
- Wrap53 (WD repeat containing, antisense to Trp53)
- Yy1 (YY1 transcription factor)

GO term: positive regulation of telomere maintenance
Any process that activates or increases the frequency, rate or extent of a process that affects and monitors the activity of telomeric proteins and the length of telomeric DNA.
Identifier: GO:0032206
Synonyms: up regulation of telomere maintenance; up-regulation of telomere maintenance; upregulation of telomere maintenance
Parent terms: is a regulation of telomere maintenance; is a positive regulation of DNA metabolic process; is a positive regulation of chromosome organization
Regulates: positively regulates telomere maintenance
Child terms with annotated genes: positive regulation of telomere capping (7); positive regulation of telomere maintenance via telomere lengthening (28); positive regulation of t-circle formation (3); positive regulation of telomere maintenance in response to DNA damage (14); positive regulation of telomeric loop disassembly (3)
